Disease: Seizures, Somatosensory
Species: Homo sapiens
Database: DisGeNET, curated associations
UMLS: C0422850
Class: Pathologic Function

Associated genes (101):
- ABAT (4-aminobutyrate aminotransferase): score 0.30; CTD; 1 papers
- ACAT1 (acetyl-CoA acetyltransferase 1): score 0.30; CTD; 1 papers
- ACHE (acetylcholinesterase (Yt blood group)): score 0.30; CTD; 2 papers
- ADCYAP1 (adenylate cyclase activating polypeptide 1): score 0.30; CTD; 1 papers
- ADORA2A (adenosine A2a receptor): score 0.30; CTD; 1 papers
- ADRA1B (adrenoceptor alpha 1B): score 0.30; CTD; 1 papers
- AGT (angiotensinogen): score 0.30; CTD; 1 papers
- ALAD (aminolevulinate dehydratase): score 0.30; CTD; 1 papers
- ALPL (alkaline phosphatase, biomineralization associated): score 0.30; CTD; 2 papers
- APEX1 (apurinic/apyrimidinic endodeoxyribonuclease 1): score 0.30; CTD; 1 papers
- APOE (apolipoprotein E): score 0.30; CTD; 1 papers
- ATP7A (ATPase copper transporting alpha): score 0.30; CTD; 1 papers
- BCHE (butyrylcholinesterase): score 0.30; CTD; 3 papers
- BDNF (brain derived neurotrophic factor): score 0.30; CTD; 3 papers
- CAT (catalase): score 0.30; CTD; 3 papers
- CCK (cholecystokinin): score 0.30; CTD; 1 papers
- CHAT (choline O-acetyltransferase): score 0.30; CTD; 1 papers
- CHRM1 (cholinergic receptor muscarinic 1): score 0.30; CTD; 5 papers
- CHRNA3 (cholinergic receptor nicotinic alpha 3 subunit): score 0.30; CTD; 1 papers
- CHRNA4 (cholinergic receptor nicotinic alpha 4 subunit): score 0.30; CTD; 2 papers
- CHRNA5 (cholinergic receptor nicotinic alpha 5 subunit): score 0.30; CTD; 2 papers
- CHRNA7 (cholinergic receptor nicotinic alpha 7 subunit): score 0.30; CTD; 5 papers
- CHRNB4 (cholinergic receptor nicotinic beta 4 subunit): score 0.30; CTD; 2 papers
- CLU (clusterin): score 0.30; CTD; 1 papers
- ABCC2 (ATP binding cassette subfamily C member 2): score 0.30; CTD; 1 papers
- CNR1 (cannabinoid receptor 1): score 0.30; CTD; 1 papers
- CRH (corticotropin releasing hormone): score 0.30; CTD; 6 papers
- CYP11A1 (cytochrome P450 family 11 subfamily A member 1): score 0.30; CTD; 1 papers
- DRD1 (dopamine receptor D1): score 0.30; CTD; 2 papers
- DRD2 (dopamine receptor D2): score 0.30; CTD; 3 papers
- DRD3 (dopamine receptor D3): score 0.30; CTD; 1 papers
- FAAH (fatty acid amide hydrolase): score 0.30; CTD; 1 papers
- FGF2 (fibroblast growth factor 2): score 0.30; CTD; 1 papers
- FOXG1 (forkhead box G1): score 0.30; CTD; 1 papers
- FOS (Fos proto-oncogene, AP-1 transcription factor subunit): score 0.30; CTD; 4 papers
- GABRA5 (gamma-aminobutyric acid type A receptor subunit alpha5): score 0.30; CTD; 1 papers
- GAD2 (glutamate decarboxylase 2): score 0.30; CTD; 2 papers
- GAMT (guanidinoacetate N-methyltransferase): score 0.30; CTD; 1 papers
- GNB3 (G protein subunit beta 3): score 0.30; CTD; 1 papers
- GRIK1 (glutamate ionotropic receptor kainate type subunit 1): score 0.30; CTD; 1 papers
- HTR1A (5-hydroxytryptamine receptor 1A): score 0.30; CTD; 3 papers
- HTR1B (5-hydroxytryptamine receptor 1B): score 0.30; CTD; 1 papers
- IDH2 (isocitrate dehydrogenase (NADP(+)) 2): score 0.30; CTD; 1 papers
- IFNB1 (interferon beta 1): score 0.30; CTD; 1 papers
- IL1B (interleukin 1 beta): score 0.30; CTD; 1 papers
- IL6 (interleukin 6): score 0.30; CTD; 1 papers
- IMPA1 (inositol monophosphatase 1): score 0.30; CTD; 1 papers
- INS (insulin): score 0.30; CTD; 2 papers
- KCNA2 (potassium voltage-gated channel subfamily A member 2): score 0.30; CTD; 1 papers
- KCNJ11 (potassium inwardly rectifying channel subfamily J member 11): score 0.30; CTD; 1 papers
- KCNQ2 (potassium voltage-gated channel subfamily Q member 2): score 0.30; CTD; 1 papers
- LEP (leptin): score 0.30; CTD; 1 papers
- LETM1 (leucine zipper and EF-hand containing transmembrane protein 1): score 0.30; CTD; 1 papers
- MECP2 (methyl-CpG binding protein 2): score 0.30; CTD; 1 papers
- MT3 (metallothionein 3): score 0.30; CTD; 1 papers
- NGF (nerve growth factor): score 0.30; CTD; 1 papers
- NGFR (nerve growth factor receptor): score 0.30; CTD; 1 papers
- NOS1 (nitric oxide synthase 1): score 0.30; CTD; 1 papers
- NOS2 (nitric oxide synthase 2): score 0.30; CTD; 1 papers
- NPY (neuropeptide Y): score 0.30; CTD; 3 papers
- OPRK1 (opioid receptor kappa 1): score 0.30; CTD; 2 papers
- OPRM1 (opioid receptor mu 1): score 0.30; CTD; 2 papers
- OXT (oxytocin/neurophysin I prepropeptide): score 0.30; CTD; 6 papers
- PAM (peptidylglycine alpha-amidating monooxygenase): score 0.30; CTD; 1 papers
- PDYN (prodynorphin): score 0.30; CTD; 1 papers
- POLG (DNA polymerase gamma, catalytic subunit): score 0.30; CTD; 2 papers
- POMC (proopiomelanocortin): score 0.30; CTD; 6 papers
- PRKCD (protein kinase C delta): score 0.30; CTD; 1 papers
- PTGS2 (prostaglandin-endoperoxide synthase 2): score 0.30; CTD; 1 papers
- PVALB (parvalbumin): score 0.30; CTD; 1 papers
- REST (RE1 silencing transcription factor): score 0.30; CTD; 1 papers
- SLC1A1 (solute carrier family 1 member 1): score 0.30; CTD; 1 papers
- SLC2A1 (solute carrier family 2 member 1): score 0.30; CTD; 3 papers
- SLC6A1 (solute carrier family 6 member 1): score 0.30; CTD; 1 papers
- SLC6A2 (solute carrier family 6 member 2): score 0.30; CTD; 1 papers
- SLC8A1 (solute carrier family 8 member A1): score 0.30; CTD; 1 papers
- SLC8A3 (solute carrier family 8 member A3): score 0.30; CTD; 1 papers
- SOD2 (superoxide dismutase 2): score 0.30; CTD; 1 papers
- SST (somatostatin): score 0.30; CTD; 3 papers
- SSTR2 (somatostatin receptor 2): score 0.30; CTD; 1 papers
- CDKL5 (cyclin dependent kinase like 5): score 0.30; CTD; 1 papers
- SYN2 (synapsin II): score 0.30; CTD; 1 papers
- TBCD (tubulin folding cofactor D): score 0.30; CTD; 1 papers
- TCF4 (transcription factor 4): score 0.30; CTD; 1 papers
- TRH (thyrotropin releasing hormone): score 0.30; CTD; 2 papers
- TSC1 (TSC complex subunit 1): score 0.30; CTD; 1 papers
- TSC2 (TSC complex subunit 2): score 0.30; CTD; 2 papers
- SLC30A1 (solute carrier family 30 member 1): score 0.30; CTD; 1 papers
- MPDZ (multiple PDZ domain crumbs cell polarity complex component): score 0.30; CTD; 1 papers
- NRP2 (neuropilin 2): score 0.30; CTD; 1 papers
- SIGMAR1 (sigma receptor chaperone 1): score 0.30; CTD; 1 papers
- PNKP (polynucleotide kinase 3'-phosphatase): score 0.30; CTD; 1 papers
- GHRL (ghrelin and obestatin prepropeptide): score 0.30; CTD; 1 papers
- RBFOX1 (RNA binding fox-1 homolog 1): score 0.30; CTD; 1 papers
- CNNM2 (cyclin and CBS domain divalent metal cation transport mediator 2): score 0.30; CTD; 1 papers
- PLPPR1 (phospholipid phosphatase related 1): score 0.30; CTD; 1 papers
- SLC17A7 (solute carrier family 17 member 7): score 0.30; CTD; 1 papers
- SLC12A5 (solute carrier family 12 member 5): score 0.30; CTD; 1 papers
- MIB1 (MIB E3 ubiquitin protein ligase 1): score 0.30; CTD; 1 papers
- PIGM (phosphatidylinositol glycan anchor biosynthesis class M): score 0.30; CTD; 1 papers
- HCN1 (hyperpolarization activated cyclic nucleotide gated potassium channel 1): score 0.30; CTD; 1 papers
